Organism: Sus scrofa
Source: Gene Ontology annotations
Aspect: molecular function
Evidence codes: IEA electronic annotation

Genes annotated directly (1):
- SLC27A4 (solute carrier family 27 member 4): enables, IEA

GO term: palmitoyl-CoA ligase activity
Catalysis of the reaction: ATP + palmitic acid + CoA = AMP + diphosphate + palmitoyl-CoA.
Identifier: GO:0090433
Synonyms: palmitoyl-CoA synthetase activity
Parent terms: is a long-chain fatty acid-CoA ligase activity
